# GINS complex

Organism: Caenorhabditis elegans
Source: Gene Ontology annotations
Aspect: cellular component
Evidence codes: IBA biological aspect of ancestor; IEA electronic annotation

A heterotetrameric protein complex that associates with replication origins, where it is required for the initiation of DNA replication, and with replication forks.

Genes annotated directly (4):
- psf-2 (putative DNA replication complex GINS protein PSF2): part of, IBA; IEA
- psf-3 (DNA replication complex GINS protein PSF3): part of, IBA; IEA
- sld-5 (DNA replication complex GINS protein SLD5;DNA replication complex GINS protein SLD5 C-terminal domain-containing protein): part of, IBA; IEA
- psf-1 (putative DNA replication complex GINS protein PSF1): part of, IEA; IBA

Identifier: GO:0000811
Synonyms: Go, Ichi, Ni and San complex
Parent terms: is a DNA replication preinitiation complex; part of nuclear chromosome
